Organism: Homo sapiens
Source: Enrichr library PFOCR Pathways 2023
Set type: genes read from a pathway figure of a published paper
Resource: https://pfocr.wikipathways.org/

Genes (11):
- HSD3B3
- HSD3B1 (hydroxy-delta-5-steroid dehydrogenase, 3 beta- and steroid delta-isomerase 1)
- SRD5A1 (steroid 5 alpha-reductase 1)
- SRD5A2 (steroid 5 alpha-reductase 2)
- HSD3B2 (hydroxy-delta-5-steroid dehydrogenase, 3 beta- and steroid delta-isomerase 2)
- HSD3B6
- CYP17A1 (cytochrome P450 family 17 subfamily A member 1)
- AKR1C21
- CYP11A1 (cytochrome P450 family 11 subfamily A member 1)
- HSD17B3 (hydroxysteroid 17-beta dehydrogenase 3)
- AKR1C2 (aldo-keto reductase family 1 member C2)

Gene list: PMC6375548 F6
Study: PMC6375548
